# TOR signaling (GO:0031929)

Organism: Danio rerio
Source: FishEnrichr library GO Biological Process 2018
Set type: genes annotated to a Gene Ontology biological process

Genes (9):
- akt1s1 (AKT1 substrate 1 (proline-rich))
- mapkap1 (MAPK associated protein 1)
- mlst8 (MTOR associated protein, LST8 homolog (S. cerevisiae))
- nprl3 (NPR3-like, GATOR1 complex subunit)
- prr5a (proline rich 5a (renal))
- prr5b (proline rich 5b (renal))
- rptor (regulatory associated protein of MTOR, complex 1)
- si:ch211-147k10
- tiprl (TIP41, TOR signaling pathway regulator-like (S. cerevisiae))
